MRS 2159
Homo sapiens, Probes & Drugs

Targets (18):
- APEX1 (apurinic/apyrimidinic endodeoxyribonuclease 1): biochemical pActivity 4.85
- BLM (BLM RecQ like helicase): biochemical pActivity 8.49
- CDK2 (cyclin dependent kinase 2): biochemical pActivity 5.72
- HPGD (15-hydroxyprostaglandin dehydrogenase): biochemical pActivity 4.55
- KDM4E (lysine demethylase 4E): biochemical pActivity 4.55
- KMT2A (lysine methyltransferase 2A): biochemical pActivity 4.4
- MAPT (microtubule associated protein tau): biochemical pActivity 4.85
- NFO: biochemical pActivity 5.2
- P2RX1 (purinergic receptor P2X 1): cellular pActivity 7.52
- P2RX2 (purinergic receptor P2X 2): cellular pActivity 4.92
- P2RX3 (purinergic receptor P2X 3): cellular pActivity 6.85
- P2RX7 (purinergic receptor P2X 7): biochemical pActivity 6.22
- P2RY1 (purinergic receptor P2Y1): biochemical pActivity 4.0
- PMP22 (peripheral myelin protein 22): biochemical pActivity 4.07
- POLB (DNA polymerase beta): biochemical pActivity 4.55
- TDP1 (tyrosyl-DNA phosphodiesterase 1): biochemical pActivity 4.85
- YWHAG (tyrosine 3-monooxygenase/tryptophan 5-monooxygenase activation protein gamma): cellular pActivity 4.79
- YWHAZ (tyrosine 3-monooxygenase/tryptophan 5-monooxygenase activation protein zeta): inhibitor; covalent; biochemical pActivity 5.03; cellular pActivity 5.03
